Disease: larynx cancer
Species: Danio rerio
Database: Alliance of Genome Resources disease annotations
Description: A respiratory system cancer that is located in the larynx.
Identifier: DOID:2596
Synonyms: laryngeal cancer; laryngeal cancers; larynx cancers; malignant laryngeal neoplasm
Parent terms: is a respiratory system cancer; is a Laryngeal Neoplasms
Child terms with annotated genes: glottis cancer (1); laryngeal carcinoma (43)
Evidence codes: IEA electronic annotation

Associated genes (13):
- cxcl12b (C-X-C motif chemokine ligand 12b): marker via orthology, IEA based on CXCL12 (Hsa)
- gstm.1 (glutathione S-transferase mu, tandem duplicate 1): implicated via orthology, IEA based on GSTM1 (Hsa), GSTM3 (Hsa)
- ercc6 (ERCC excision repair 6, chromatin remodeling factor): implicated via orthology, IEA based on ERCC6 (Hsa)
- nod2 (nucleotide-binding oligomerization domain containing 2): implicated via orthology, IEA based on NOD2 (Hsa)
- vegfab (vascular endothelial growth factor Ab): marker via orthology, IEA based on VEGFA (Hsa)
- gstm.2 (glutathione S-transferase mu tandem duplicate 2): implicated via orthology, IEA based on GSTM1 (Hsa), GSTM3 (Hsa)
- ercc5 (ERCC excision repair 5, endonuclease): implicated via orthology, IEA based on ERCC5 (Hsa)
- vegfaa (vascular endothelial growth factor Aa): marker via orthology, IEA based on VEGFA (Hsa)
- gpx1b (glutathione peroxidase 1b): implicated via orthology, IEA based on GPX1 (Hsa)
- cxcr4b (C-X-C motif chemokine receptor 4b): marker via orthology, IEA based on CXCR4 (Hsa)
- cxcr4a (C-X-C motif chemokine receptor 4a): marker via orthology, IEA based on CXCR4 (Hsa)
- gpx1a (glutathione peroxidase 1a): implicated via orthology, IEA based on GPX1 (Hsa)
- cxcl12a (C-X-C motif chemokine ligand 12a): marker via orthology, IEA based on CXCL12 (Hsa)

Further genes annotated to more specific terms (40):
- si:dkey-78a14.5 (si:dkey-78a14.5)
- kmt2ca (lysine methyltransferase 2Ca)
- plcg1 (phospholipase C, gamma 1)
- wrap53 (WD repeat containing, antisense to TP53)
- zgc:103601 (zgc:103601)
- si:ch73-383l1.1 (si:ch73-383l1.1)
- ackr3a (atypical chemokine receptor 3a)
- egfrb (epidermal growth factor receptor b (erythroblastic leukemia viral (v-erb-b) oncogene homolog, avian))
- ubr5 (ubiquitin protein ligase E3 component n-recognin 5)
- socs1b (suppressor of cytokine signaling 1b)
- foxl2a (forkhead box L2a)
- map2k4a (mitogen-activated protein kinase kinase 4a)
- ackr3b (atypical chemokine receptor 3b)
- mlh1 (mutL homolog 1, colon cancer, nonpolyposis type 2 (E. coli))
- kmt2cb (lysine methyltransferase 2Cb)
- erbb4b (erb-b2 receptor tyrosine kinase 4b)
- xrcc1 (X-ray repair complementing 1)
- mmp2 (matrix metallopeptidase 2)
- cdc73 (cell division cycle 73, Paf1/RNA polymerase II complex component, homolog (S. cerevisiae))
- erbb2 (erb-b2 receptor tyrosine kinase 2)
- erbb3b (erb-b2 receptor tyrosine kinase 3b)
- cdkn1a (cyclin dependent kinase inhibitor 1A)
- traf6 (TNF receptor-associated factor 6)
- zgc:101040 (zgc:101040)
- si:rp71-1f1.5 (si:rp71-1f1.5)
- ada (adenosine deaminase)
- erbb3a (erb-b2 receptor tyrosine kinase 3a)
- xdh (xanthine dehydrogenase)
- rela (RELA proto-oncogene, NF-kB subunit a)
- socs1a (suppressor of cytokine signaling 1a)
- cttn (cortactin)
- map2k4b (mitogen-activated protein kinase kinase 4b)
- ptger2b (prostaglandin E receptor 2b (subtype EP2))
- foxl2b (forkhead box L2b)
- erbb4a (erb-b2 receptor tyrosine kinase 4a)
- cat (catalase)
- egfra (epidermal growth factor receptor a (erythroblastic leukemia viral (v-erb-b) oncogene homolog, avian))
- msh2 (mutS homolog 2 (E. coli))
- si:dkey-78a14.4 (si:dkey-78a14.4)
- ptger2a (prostaglandin E receptor 2a (subtype EP2))
